Phytophthora nicotianae: curated Gene Ontology annotations
Source: UniProt-GOA
Evidence codes: EXP inferred from experiment; IDA direct assay

extracellular region (cellular component, GO:0005576)
- PSE1 (Secreted RxLR effector protein PSE1): located in, EXP PMID:23594295

host cell (cellular component, GO:0043657)
- PSE1: located in, EXP PMID:23594295

host extracellular region (cellular component, GO:0043655)
- NPP1 (Necrosis-inducing protein NPP1): part of, IDA PMID:17194768

adhesion of symbiont to host (biological process, GO:0044406)
- cbel1 (Apple domain-containing protein): involved in, IDA PMID:9390419

effector-mediated activation of plant hypersensitive response by symbiont (biological process, GO:0080185)
- Q548N3 (Elicitin): involved in, IDA PMID:8274771
- NPP1: involved in, IDA PMID:12410815

symbiont-mediated killing of host cell (biological process, GO:0001907)
- cbel1: involved in, IDA PMID:9390419
